Orf virus ORF041 hypothetical protein
Homo sapiens, Enrichr library Virus-Host PPI P-HIPSTer 2020

Set type: human proteins that interact, or are predicted to interact, with a virus or viral protein
Resource: http://phipster.org/

Genes (17):
- AHCY (adenosylhomocysteinase)
- SRC (SRC proto-oncogene, non-receptor tyrosine kinase)
- YWHAH (tyrosine 3-monooxygenase/tryptophan 5-monooxygenase activation protein eta)
- PCNA (proliferating cell nuclear antigen)
- STAT1 (signal transducer and activator of transcription 1)
- SFN (stratifin)
- GSK3B (glycogen synthase kinase 3 beta)
- ESR1 (estrogen receptor 1)
- CSNK2A1 (casein kinase 2 alpha 1)
- STAT3 (signal transducer and activator of transcription 3)
- YWHAQ (tyrosine 3-monooxygenase/tryptophan 5-monooxygenase activation protein theta)
- YWHAE (tyrosine 3-monooxygenase/tryptophan 5-monooxygenase activation protein epsilon)
- YWHAZ (tyrosine 3-monooxygenase/tryptophan 5-monooxygenase activation protein zeta)
- CDK2 (cyclin dependent kinase 2)
- YWHAB (tyrosine 3-monooxygenase/tryptophan 5-monooxygenase activation protein beta)
- ATM (ATM serine/threonine kinase)
- YWHAG (tyrosine 3-monooxygenase/tryptophan 5-monooxygenase activation protein gamma)
